microRNA family: miR-139-5p
Species: Mus musculus
Database: TargetScan Mouse
Method: predicted from conserved seed matches in 3' UTRs; 8mer sites are usually the strongest, then 7mer-m8 and 7mer-A1

Predicted targets whose best site is 7mer-1a (94):
Bbc3 Zfp148 Arf6 Maf Hs2st1 Ube2v1 H2az2 Ptger1 Gabra3 Srpk1 Prdm16 Cdh3 Glg1 Tmf1 Tsc22d2 Yipf4 Stxbp5l Eif4b Galnt7 Canx Zfp367 Fam168a Adcyap1r1 Cplx3 Mast4
Crim1 Ldhb Morf4l1 Cecr2 Stk24 Rorb Llgl1 Hspa13 Mbnl1 Csrnp3 Mapk8 Ctnnb1 Ptprf Pdk3 Klc2 Eif3a Fbxo28 Ago3 Smox Baz2a Asf1a Atxn1l Dcaf12 Myocd Prox1
Glcci1 D630045J12Rik Mier3 Ptp4a2 Hdgfl3 Kif5c Kif13a Nexmif Wdr26 Pcf11 Cul3 Vps54 Zfx U2surp Mga Ube2n Ckb Lsamp Rap1b Fbxl17 Rbms3 Foxo1 Lhx1 Kctd15 Tm9sf4
Thbs1 Kat6b Ank1 Rab35 Kctd12 Pcsk5 Zfp276 Ube2e3 Gnb1 Gm20431 Gm9938 Rnf13 Atad1 Septin6 Socs7 Kif26b Lrrn3 Srsf1 Gabbr2

Predicted targets whose best site is 7mer-m8 (149):
- Acap2 (ArfGAP with coiled-coil, ankyrin repeat and PH domains 2)
- Adgrg1 (adhesion G protein-coupled receptor G1)
- Aff3 (AF4/FMR2 family, member 3)
- Ajap1 (adherens junction associated protein 1)
- Ankrd13c (ankyrin repeat domain 13c)
- Ap3m1 (adaptor-related protein complex 3, mu 1 subunit)
- Aplp2 (amyloid beta precursor-like protein 2)
- Arhgap5 (Rho GTPase activating protein 5)
- Arrdc3 (arrestin domain containing 3)
- Atf7ip (activating transcription factor 7 interacting protein)
- Atp2b2 (ATPase, Ca++ transporting, plasma membrane 2)
- Atxn1 (ataxin 1)
- Auts2 (autism susceptibility candidate 2)
- Azin1 (antizyme inhibitor 1)
- Bcl2l2 (BCL2-like 2)
- Btbd7 (BTB domain containing 7)
- Btg3 (BTG anti-proliferation factor 3)
- Cacna2d2 (calcium channel, voltage-dependent, alpha 2/delta subunit 2)
- Cbll1 (Cbl proto-oncogene like 1)
- Ccny (cyclin Y)
- Cdk17 (cyclin dependent kinase 17)
- Cenpo (centromere protein O)
- Chd7 (chromodomain helicase DNA binding protein 7)
- Chfr (checkpoint with forkhead and ring finger domains)
- Clns1a (chloride channel, nucleotide-sensitive, 1A)
- Cpeb4 (cytoplasmic polyadenylation element binding protein 4)
- Csnk1g1 (casein kinase 1, gamma 1)
- Ctdspl2 (CTD small phosphatase like 2)
- Cux1 (cut-like homeobox 1)
- Dcbld2 (discoidin, CUB and LCCL domain containing 2)
- Ddx3x (DEAD box helicase 3, X-linked)
- Ddx6 (DEAD-box helicase 6)
- Dennd11 (DENN domain containing 11)
- Dhx15 (DEAH-box helicase 15)
- Dnajc5 (DnaJ heat shock protein family (Hsp40) member C5)
- Dpy19l1 (dpy-19 like C-mannosyltransferase 1)
- Dpysl5 (dihydropyrimidinase-like 5)
- Dynll2 (dynein light chain LC8-type 2)
- Ece1 (endothelin converting enzyme 1)
- Eif5a2 (eukaryotic translation initiation factor 5A2)
- Elavl2 (ELAV like RNA binding protein 2)
- Eloc (elongin C)
- Enah (ENAH actin regulator)
- Esrrg (estrogen-related receptor gamma)
- Ets1 (Ets proto-oncogene 1, transcription factor)
- Fam222b (family with sequence similarity 222, member B)
- Fam53b (family with sequence similarity 53, member B)
- Fam91a1 (family with sequence similarity 91, member A1)
- Fbn2 (fibrillin 2)
- Fbxl16 (F-box and leucine-rich repeat protein 16)
- Fbxl7 (F-box and leucine-rich repeat protein 7)
- Fga (fibrinogen alpha chain)
- Foxp1 (forkhead box P1)
- Foxp2 (forkhead box P2)
- Fubp3 (far upstream element (FUSE) binding protein 3)
- Galnt3 (polypeptide N-acetylgalactosaminyltransferase 3)
- Gm6104 (predicted gene 6104)
- Gnai3 (G protein subunit alpha i3)
- Gpc4 (glypican 4)
- Grm1 (glutamate receptor, metabotropic 1)
- Gtf2a1 (general transcription factor II A, 1)
- Hdgf (heparin binding growth factor)
- Heg1 (heart development protein with EGF-like domains 1)
- Hipk1 (homeodomain interacting protein kinase 1)
- Hipk2 (homeodomain interacting protein kinase 2)
- Hmbox1 (homeobox containing 1)
- Hmgb3 (high mobility group box 3)
- Hmgcr (3-hydroxy-3-methylglutaryl-Coenzyme A reductase)
- Hnrnpf (heterogeneous nuclear ribonucleoprotein F)
- Homer1 (homer scaffolding protein 1)
- Igfbp5 (insulin-like growth factor binding protein 5)
- Jdp2 (Jun dimerization protein 2)
- Kbtbd8 (kelch repeat and BTB (POZ) domain containing 8)
- Kdm6b (KDM1 lysine (K)-specific demethylase 6B)
- Klhl28 (kelch-like 28)
- Lcor (ligand dependent nuclear receptor corepressor)
- Lrch2 (leucine-rich repeats and calponin homology (CH) domain containing 2)
- Lsm6 (LSM6 homolog, U6 small nuclear RNA and mRNA degradation associated)
- Map2 (microtubule-associated protein 2)
- Marchf7 (membrane associated ring-CH-type finger 7)
- Mat2a (methionine adenosyltransferase 2A)
- Meioc (meiosis specific with coiled-coil domain)
- Meis2 (Meis homeobox 2)
- Mex3b (mex3 RNA binding family member B)
- Mfsd6 (major facilitator superfamily domain containing 6)
- Mios (meiosis regulator for oocyte development)
- Mybl1 (Myb proto-oncogene like 1)
- Myo5a (myosin VA)
- Ncbp3 (nuclear cap binding subunit 3)
- Ncoa2 (nuclear receptor coactivator 2)
- Nfia (nuclear factor I/A)
- Nfib (nuclear factor I/B)
- Nkiras1 (NFKB inhibitor interacting Ras-like protein 1)
- Notch1 (notch 1)
- Nufip2 (nuclear FMR1 interacting protein 2)
- Nxph1 (neurexophilin 1)
- Pak5 (p21 (RAC1) activated kinase 5)
- Pde4a (phosphodiesterase 4A, cAMP specific)
- Phf6 (PHD finger protein 6)
- Piezo1 (piezo-type mechanosensitive ion channel component 1)
- Ppargc1a (peroxisome proliferative activated receptor, gamma, coactivator 1 alpha)
- Prdm15 (PR domain containing 15)
- Proser1 (proline and serine rich 1)
- Ptn (pleiotrophin)
- Rab30 (RAB30, member RAS oncogene family)
- Rc3h2 (ring finger and CCCH-type zinc finger domains 2)
- Rfx7 (regulatory factor X, 7)
- Rnf11 (ring finger protein 11)
- Ro60 (Ro60, Y RNA binding protein)
- Rpgrip1l (Rpgrip1-like)
- Rreb1 (ras responsive element binding protein 1)
- Rsbn1l (round spermatid basic protein 1-like)
- Rufy3 (RUN and FYVE domain containing 3)
- Samd12 (sterile alpha motif domain containing 12)
- Schip1 (schwannomin interacting protein 1)
- Scn1a (sodium channel, voltage-gated, type I, alpha)
- Sema6d (sema domain, transmembrane domain (TM), and cytoplasmic domain, (semaphorin) 6D)
- Septin11 (septin 11)
- Shc3 (src homology 2 domain-containing transforming protein C3)
- Slc12a5 (solute carrier family 12, member 5)
- Slc25a3 (solute carrier family 25 (mitochondrial carrier, phosphate carrier), member 3)
- Slc33a1 (solute carrier family 33 (acetyl-CoA transporter), member 1)
- Slitrk4 (SLIT and NTRK-like family, member 4)
- Smad4 (SMAD family member 4)
- Smarca4 (SWI/SNF related, matrix associated, actin dependent regulator of chromatin, subfamily a, member 4)
- Socs2 (suppressor of cytokine signaling 2)
- Sox1 (SRY (sex determining region Y)-box 1)
- Sox5 (SRY (sex determining region Y)-box 5)
- Srsf4 (serine and arginine-rich splicing factor 4)
- Sspn (sarcospan)
- Strbp (spermatid perinuclear RNA binding protein)
- Taok1 (TAO kinase 1)
- Tcf12 (transcription factor 12)
- Tcf4 (transcription factor 4)
- Tmcc1 (transmembrane and coiled coil domains 1)
- Tmed7 (transmembrane p24 trafficking protein 7)
- Tmem33 (transmembrane protein 33)
- Tnpo1 (transportin 1)
- Top1 (topoisomerase (DNA) I)
- Tspan3 (tetraspanin 3)
- Tspan5 (tetraspanin 5)
- Usp34 (ubiquitin specific peptidase 34)
- Xpo4 (exportin 4)
- Ywhag (tyrosine 3-monooxygenase/tryptophan 5-monooxygenase activation protein, gamma polypeptide)
- Ywhaq (tyrosine 3-monooxygenase/tryptophan 5-monooxygenase activation protein theta)
- Zbtb10 (zinc finger and BTB domain containing 10)
- Zeb2 (zinc finger E-box binding homeobox 2)
- Zfand3 (zinc finger, AN1-type domain 3)
- Zfp532 (zinc finger protein 532)

Predicted targets whose best site is 8mer (148):
Tmem167 Nptx1 Hnrnpu Rhoq Phlpp2 Tmpo Mycbp Kti12 Pmp22 Cacna2d1 Kmt5b Mnt Usp49 Pde4d Cdh20 Dcaf7 2410004B18Rik Cnr2 Birc6 Aebp2 Prpf4b Peli2 Hivep3 Frmd4a Ap1s2
Elovl5 Blm Morn4 G3bp1 Ppargc1b Lox Usp24 Ssx2ip Zpld1 Fmr1 Slc39a6 Asxl3 Atl2 Anks1 Igf1r Spast Dip2c Mrap Atp6v1a Khdrbs1 Mthfsl Adat1 Dpy30 Kbtbd2 Akirin2
Alkbh3 Tnik Pura Nipal2 Ank2 Gdf10 Lpcat1 Zbtb34 Lrfn5 Col12a1 Ptpru Hk2 Tceanc2 Tgif1 Jun Zeb1 Cdc6 Fam110b Arx Nectin3 Adgra1 Tfec Esco1 Klhl23 Tia1
Ccdc97 Psme4 Wdr47 Zbtb20 Tet3 Atrx Sh2b3 Itgb3bp Nrk Baz2b Pi4k2a Gria1 Mafk Syn2 Kdm7a Gclc Stk4 Hoxa9 Fam76b Rab1a Pde1c Ado Cdc42 Scaper Mex3a
Eif4g2 Rock1 Ash1l Dcc Traf3 Unc45a Pde3a Mgat4a Ppp2ca Sft2d2 Washc4 Zranb2 Ndrg4 Tmed10 Kpna4 Adcy1 Pcdh7 Ero1a Lancl3 Egfr Sos2 Ube2f Ebf1 Lrp2 Kat6a
Nptn Slc25a21 Wtap Slc16a12 Tbx1 Psmb4 Ubr3 Slc23a2 Hdx Cnst Hoxd10 Rem1 Uhmk1 Ndfip1 Grid1 Aak1 Srpk2 Cxcr4 Ptpn4 Mb21d2 Slc30a4 Dmd Astn1
